TBR1 (T-box brain transcription factor 1)
Homo sapiens, ChEA3 tissue library, lymphatic

Content: genes co-expressed with the factor in samples of this tissue

Co-expressed genes (300):
MARCHF6, CD47, IL4I1, PTGDR, IL23R, GREM1, RP11-217O12.1, ZNF302, RP11-15B24.5, TRDC, BTBD9, SPINK2, PRRG3, NCALD, LIN52, SMAP1, PDE6G, NEK10, KCNJ2, BCAS1, RP3-499B10.3, UBE2N, RPSAP57, RPL7P49, LST1,
PRH1, USP8, RGS16, RAPGEF6, IPCEF1, MAFF, RP3-497J21.1, CD300LF, HMGN1P14, SPATA4, SCYL3, SRGAP3, RP11-113I24.1, ZNG1E, ZNF688, KLRF2, LCMT2, B3GNT7, TBC1D31, TRGC1, GBP1P1, CRB1, RP11-694O4.1, LEKR1, SLC25A48,
TRGV9, FAM120B, SENP5, IFITM2, ELAPOR1, HIF3A, MYOG, IFITM1, OR7M1P, NEK8, MLLT3, FGF23, RP11-154D6.2, RP11-24B13.2, SLC60A2P1, LRTM1, KRT86, CTD-2290C23.1, TNFSF13B, KIT, TXK, EMBP1, LYPD4, XCL2, ZFP36L1,
SF3A3P2, TSPAN32, RP11-350G24.2, CSF2, CEP83, KCNJ15, TNFSF11, ARHGAP15, FXYD5, AL137860.1, GALC, LIF, HS3ST1, RHOXF2B, CNOT9, RARG, HSPA4, RPS6KA6, SNAP29, RP11-705C15.2, ENPP1, MYADML, RTKN2, CDC42, SH2D1B,
NABP1, EEF1A1P3, RPL5P13, EFCAB8, RP11-73E6.2, NEUROD2, SHOX, KRT83, CEP43, DCUN1D1, KLLN, CALHM2, CD200R1, TIAM1, PLEKHA3, BMAL1, MARVELD2, CFAP251, IL2RG, CYP24A1, SLC61A1, WIPF3, TRIM13, GIT2, MIXL1,
RUNX2, BROX, TNFSF14, MAST4, GTF2IP13, RP11-160A9.3, RFESDP1, BCAS2P2, AC006509.7, SCML4, SLC4A10, YWHAEP7, NCOA7, SPDYE14, MTCYBP3, TMEM229B, APOBEC3D, VWA5A, RPL21P10, PTPN7, AC109829.2, RAB11FIP1, AC000367.1, BTBD7P1, CATSPER1,
YIPF4, KB-1396H2.2, SLC25A35, EMP3, ST8SIA1, TEC, TNFRSF4, UEVLD, PPP1R9A, PRAM1, RAB37, KLRB1, TMPRSS3, PIGM, VRK3, SLC25A40, GTF2H5, XCL1, TES, AC092881.1, CTC-422A18.2, NHERF1, CATSPER2P1, VLDLR, ZBTB16,
RP11-111F5.6, RP3-323K23.3, RBPJ, CLNK, KCNJ3, RP4-742C19.12, B9D2, RP11-290O12.1, LRRC69, RABIF, INPP4B, MTND5P2, RP11-420H19.3, RP11-852E15.1, TMEM216, HSBP1P2, CACNA1A, MTMR8, TSPYL4, FARS2, SPATA31B1P, KRT81, CSTF1, SLA, BTN3A2,
SPN, RP3-522P13.1, RPS5P2, IFNL1, ATP5F1EP2, RP11-204C16.4, CCDC170, RPS6P2, RPL31P33, EIPR1, AHI1, PPCDC, RP11-692C23.1, GPR68, SDR42E2, IL1R1, IL17RE, HNF4A, ACTG1P14, ATAD2B, GLIPR2, PSMB3P2, WBP1LP1, ARHGAP9, ACOT8,
LIPH, STN1, AC009302.2, KLHL28, SINHCAFP3, CFL1P4, NTNG1, DPF3, PAN3, TNFSF10, RP11-419M24.4, AC115283.1, NOG, HTATSF1P1, PIGV, PLEKHN1, ADGRD1, ARL6IP5, ATF7IP2, RPSA2, TMIGD2, SPDYE21, FAM107A, FYTTD1, SERP2,
STK26, GOT2P3, HEPACAM, CASS4, CTC-512J14.7, STMP1, ARMCX7P, RTP4, EEF1B2P4, SENP7, RP11-16E23.4, CH17-262O2.1, RPA4, DAZAP2, LTA4H, PRR5, AC002310.13, AP000350.10, TTC31, AC107982.4, BTF3P14, RPL23AP43, SLC5A2, ZBTB8OSP1, BRWD1P1,
ZNF81, NR6A1, TAPBP, RP4-609E1.2, CAPG, PLCH1, RP11-5N11.1, RBMS2P1, NOL4L, TADA1, B3GALT5, INPP5B, BACC1, AC107983.4, RP11-641C17.1, MED19, RP1-131F15.2, PLEKHF1, UBE3B, PSMD10, RP11-75A9.3, MPZL3, AC007906.1, YWHAZ, ZC3H11B
